hypoosmotic stress resistance: decreased (glucitol)
Saccharomyces cerevisiae S288C, Saccharomyces Genome Database phenotype annotations

Parent terms: is a hypoosmotic stress resistance: decreased

Genes whose perturbation gives this phenotype (3):
- CCW12 (Ccw12p): null, classical genetics, buds lyse after shift from YPD plus sorbitol to YPD PMID:21320323
- FPS1 (Fps1p): null, classical genetics, mutant is sensitive to shift from high to low osmolarity PMID:22593571
- GLN1 (glutamate--ammonia ligase): reduction of function, classical genetics, mutant requires osmotic support from sorbitol PMID:12501331
